# TG(16:0/18:3(9Z,12Z,15Z)/20:3n6)

Organism: Homo sapiens
Source: Harmonizome dataset HMDB Metabolites of Enzymes
Set type: metabolite
Association: protein-metabolite associations by manual literature curation
Measurement: association by literature curation

Genes (34):
- APOA1 (apolipoprotein A1)
- APOA4 (apolipoprotein A4)
- APOA5 (apolipoprotein A5)
- APOB (apolipoprotein B)
- APOC3 (apolipoprotein C3)
- APOE (apolipoprotein E)
- CD36 (CD36 molecule (CD36 blood group))
- CEL (carboxyl ester lipase)
- CES1 (carboxylesterase 1)
- CETP (cholesteryl ester transfer protein)
- CPT1A (carnitine palmitoyltransferase 1A)
- CPT1B (carnitine palmitoyltransferase 1B)
- CPT2 (carnitine palmitoyltransferase 2)
- DGAT1 (diacylglycerol O-acyltransferase 1)
- DGAT2 (diacylglycerol O-acyltransferase 2)
- LIPA (lipase A, lysosomal acid type)
- LIPC (lipase C, hepatic type)
- LIPE (lipase E, hormone sensitive type)
- LIPF (lipase F, gastric type)
- LIPG (lipase G, endothelial type)
- LPL (lipoprotein lipase)
- MGLL (monoglyceride lipase)
- MOGAT1 (monoacylglycerol O-acyltransferase 1)
- MOGAT2 (monoacylglycerol O-acyltransferase 2)
- MOGAT3 (monoacylglycerol O-acyltransferase 3)
- MTTP (microsomal triglyceride transfer protein)
- P4HB (prolyl 4-hydroxylase subunit beta)
- PLB1 (phospholipase B1)
- PNLIP (pancreatic lipase)
- PNLIPRP1 (pancreatic lipase related protein 1)
- PNLIPRP2 (pancreatic lipase related protein 2 (gene/pseudogene))
- PNPLA3 (patatin like domain 3, 1-acylglycerol-3-phosphate O-acyltransferase)
- PNPLA4 (patatin like domain 4, phospholipase and triacylglycerol lipase)
- SLC27A1 (solute carrier family 27 member 1)

Link: http://www.hmdb.ca/metabolites/HMDB44489
